# negative regulation of proteolysis (GO:0045861)

Organism: Homo sapiens
Source: miEAA, GO Annotations mature

microRNAs (2):
- hsa-miR-126-3p
- hsa-miR-126-5p
